Gene set: mitotic DNA integrity checkpoint (GO:0044774)
Species: Caenorhabditis elegans
Database: WormEnrichr library GO Biological Process AutoRIF
Set type: genes linked to the term through PubMed papers that mention both

Genes (9):
lrr-1, lig-4, him-6, drh-3, rad-51, atl-1, cul-4, cul-2, chk-1
